# absent startle reflex

Organism: Mus musculus
Source: Mouse Genome Informatics, Mammalian Phenotype annotations of single-gene genotypes

failure to respond to variable stimuli, often auditory; usually measured by amplitude of whole body flinch

Genes whose perturbation gives this phenotype (47):
- Abhd12 (abhydrolase domain containing 12): Abhd12<tm1Crv>/Abhd12<tm1Crv> PMID:23297193
- Abl2 (ABL proto-oncogene 2, non-receptor tyrosine kinase): Abl2<tm1Ajk>/Abl2<tm1Ajk> PMID:9883720
- Casp3 (caspase 3): Casp3<mldy>/Casp3<mldy>
- Cdh23 (cadherin related 23 (otocadherin)): Cdh23<v-bus>/Cdh23<v-bus> PMID:8790740
- cir (circling): cir/cir PMID:11924819
- Cldn9 (claudin 9): Cldn9<nmf329>/Cldn9<nmf329> PMID:19696885
- Clic5 (chloride intracellular channel 5): Clic5<nmf318>/Clic5<nmf318>
- cosa: cosa/cosa PMID:11769544
- Elmod1 (ELMO/CED-12 domain containing 1): Elmod1<rda-2J>/Elmod1<rda-2J> PMID:22558334
- Fos (Fos proto-oncogene, AP-1 transcription factor subunit): Fos<tm1Pa>/Fos<tm1Pa> PMID:7922576
- Fzd4 (frizzled class receptor 4): Fzd4<tm1Nat>/Fzd4<tm1Nat> PMID:11425903
- Gfi1 (growth factor independent 1 transcription repressor): Gfi1<tm1Sho>/Gfi1<tm1Sho> PMID:12441305
- Gpsm2 (G-protein signalling modulator 2 (AGS3-like, C. elegans)): Gpsm2<tm1.2Fuma>/Gpsm2<tm1.2Fuma> PMID:26662512
- Grxcr1 (glutaredoxin, cysteine rich 1): Grxcr1<pi-Tg(Eno2-Gabrb3)0370Brll>/Grxcr1<pi-Tg(Eno2-Gabrb3)0370Brll> PMID:15347914
- Kcne1 (potassium voltage-gated channel, Isk-related subfamily, member 1): Kcne1<tm1Sfh>/Kcne1<tm1Sfh> PMID:8982171
- Kcnj10 (potassium inwardly-rectifying channel, subfamily J, member 10): Kcnj10<tm1Lst>/Kcnj10<tm1Lst> PMID:12618319
- Lrrc4 (leucine rich repeat containing 4): Lrrc4<tm1Lex>/Lrrc4<tm1Lex> PMID:17973922
- Myo7a (myosin VIIA): Myo7a<sh1-7J>/Myo7a<sh1-8J> PMID:22381527
- Ntng2 (netrin G2): Ntng2<tm1Lex>/Ntng2<tm1Lex> PMID:17973922
- Otog (otogelin): Otog<twt>/Otog<twt> PMID:11178734
- Pcdh15 (protocadherin 15): Pcdh15<av-5J>/Pcdh15<av-5J> PMID:15811708; Pcdh15<av-6J>/Pcdh15<av-6J> PMID:16887306
- Pou3f4 (POU domain, class 3, transcription factor 4): Pou3f4<sdl>/Pou3f4<sdl> PMID:23606368
- rda: rda/rda PMID:22558334
- Rgsc1015: Rgsc1015/Rgsc1015<+>
- Rgsc114: Rgsc114/Rgsc114<+>
- Rgsc1547: Rgsc1547/Rgsc1547<+>
- Rgsc190: Rgsc190/Rgsc190<+>
- Rgsc225: Rgsc225/Rgsc225<+>
- Rgsc252: Rgsc252/Rgsc252<+>
- Rgsc376: Rgsc376/Rgsc376<+>
- Rgsc469: Rgsc469/Rgsc469<+>
- Rgsc513: Rgsc513/Rgsc513<+>
- Rgsc558: Rgsc558/Rgsc558<+>
- Rgsc639: Rgsc639/Rgsc639<+>
- Rgsc670: Rgsc670/Rgsc670<+>
- Rgsc785: Rgsc785/Rgsc785<+>
- Rgsc788: Rgsc788/Rgsc788<+>
- Rgsc850: Rgsc850/Rgsc850<+>
- Rgsc852: Rgsc852/Rgsc852<+>
- Rgsc901: Rgsc901/Rgsc901<+>
- Rgsc920: Rgsc920/Rgsc920<+>
- Rgsc95: Rgsc95/Rgsc95<+>
- S1pr2 (sphingosine-1-phosphate receptor 2): S1pr2<tm1Jch>/S1pr2<tm1Jch> PMID:17287522
- Scarb2 (scavenger receptor class B, member 2): Scarb2<tm1Psa>/Scarb2<tm1Psa> PMID:12620969
- Slc12a2 (solute carrier family 12, member 2): Slc12a2<tm1Dlp>/Slc12a2<tm1Dlp> PMID:10369265; Slc12a2<tm1Bhk>/Slc12a2<tm1Bhk> PMID:10683373; Slc12a2<tm2Bhk>/Slc12a2<tm2Bhk> PMID:10683373
- Slc17a8 (solute carrier family 17 (sodium-dependent inorganic phosphate cotransporter), member 8): Slc17a8<tm1Edw>/Slc17a8<tm1Edw> PMID:18215623
- Tomt (transmembrane O-methyltransferase): Tomt<m1Btlr>/Tomt<m1Btlr> PMID:18794526

Identifier: MP:0006359
Parent terms: is a abnormal startle reflex
